Organism: Homo sapiens
Source: Alliance of Genome Resources disease annotations
Evidence codes: IAGP association of genotype and phenotype; IDA direct assay; IEA electronic annotation; IMP mutant phenotype

Associated genes (5):
- TNF (tumor necrosis factor): implicated, IAGP PMID:15919211
- PKLR (pyruvate kinase L/R): implicated, IAGP PMID:9677056
- GBA1 (glucosylceramidase beta 1): implicated via orthology, IEA based on Gba1 (Mmu), Gba1a (Dme), Gba1b (Dme), gba1 (Dre) | implicated, IAGP PMID:18586596; IMP PMID:21112800; IAGP PMID:17059888
- CHIT1 (chitinase 1): implicated, IDA PMID:27056270
- PSAP (prosaposin): implicated via orthology, IEA based on Psap (Mmu)

Disease: Gaucher's disease
A sphingolipidosis characterized by deficiency of the enzyme glucocerebrosidase which results in the accumulation of harmful quantities of the glycolipid glucocerebroside throughout the body, especially within the bone marrow, spleen and liver.
Identifier: DOID:1926
Synonyms: acid beta-glucosidase deficiency; acid beta-glucosidase deficiency disease; cerebroside lipidosis syndrome; chronic Gaucher disease; Gaucher disease; Gauchers Disease
Parent terms: is a sphingolipidosis
Child terms with annotated genes: Gaucher's disease type I (1); Gaucher's disease type II (1); Gaucher's disease type III (1); Gaucher's disease perinatal lethal (1); atypical Gaucher's disease due to saposin C deficiency (1)
